Organism: Rattus norvegicus
Source: Reactome, Enrichment Map gene sets
Note: members projected from human orthologs

Genes (41):
- Cenpa (centromere protein A)
- Cenpc (centromere protein C)
- Cenph (centromere protein H)
- Cenpi (centromere protein I)
- Cenpk (centromere protein K)
- Cenpl (centromere protein L)
- Cenpm (centromere protein M)
- Cenpn (centromere protein N)
- Cenpo (centromere protein O)
- Cenpp (centromere protein P)
- Cenpq (centromere protein Q)
- Cenpt (centromere protein T)
- Cenpu (centromere protein U)
- Cenpw (centromere protein W)
- ENSRNOG00000062927
- ENSRNOG00000066901
- H2ab2 (H2A.B variant histone 2)
- H2ac10 (H2A clustered histone 10)
- H2ac18 (H2A clustered histone 18)
- H2ac4 (H2A clustered histone 4)
- H2aj (H2A.J histone)
- H2ax (H2A.X variant histone)
- H2az2 (H2A.Z variant histone 2)
- H2bc1 (H2B clustered histone 1)
- H2bc12 (H2B clustered histone 12)
- H2bc27 (H2B clustered histone 27)
- H4c1 (H4 clustered histone 1)
- Hist1h2bc
- Hist1h2bo (histone cluster 1 H2B family member O)
- Hist1h2bq (histone cluster 1 H2B family member Q)
- Hjurp (Holliday junction recognition protein)
- Itgb3bp (integrin subunit beta 3 binding protein)
- Knl1 (kinetochore scaffold 1)
- Mis18a (MIS18 kinetochore protein A)
- Mis18bp1 (MIS18 binding protein 1)
- Npm1 (nucleophosmin 1)
- Oip5 (Opa interacting protein 5)
- Rbbp7 (RB binding protein 7, chromatin remodeling factor)
- Rsf1 (remodeling and spacing factor 1)
- Ruvbl1 (RuvB-like AAA ATPase 1)
- Smarca5 (SNF2 related chromatin remodeling ATPase 5)

Pathway: Deposition of new CENPA-containing nucleosomes at the centromere
Identifier: R-RNO-606279.1
